Organism: Drosophila melanogaster
Source: FlyBase phenotype annotations (phenotypic class, or the anatomical structure affected)

Genes whose perturbation gives this phenotype (3):
- dgt5 (dim gamma-tubulin 5): dgt5<LE10> (decreased number, larval stage, somatic clone) PMID:38587100
- dgt6 (dim gamma-tubulin 6): dgt6<19A> (decreased number, larval stage, somatic clone) PMID:38587100
- Grip71 (Grip71): Grip71<120> (decreased number, larval stage) PMID:38587100

Phenotype: dendrite terminus
